Disease: ABCD syndrome
Species: Xenopus laevis
Database: Alliance of Genome Resources disease annotations
Description: A syndrome that is characterized by albinism, black lock, cell migration disorder of the neurocytes of the gut and sensorineural deafness and has material basis in a mutation in the endothelin B receptor gene (EDNRB).
Identifier: DOID:0050600
Synonyms: ABCDS; albinism, black lock, cell migration disorder of the neurocytes of the gut, and deafness
Parent terms: is a autosomal recessive disease; is a Waardenburg syndrome
Evidence codes: IEA electronic annotation

Associated genes (2):
- ednrb.L (endothelin receptor type B L homeolog): implicated via orthology, IEA based on EDNRB (Hsa)
- ednrb.S (endothelin receptor type B S homeolog): implicated via orthology, IEA based on EDNRB (Hsa)
